Phenotype: chitin deposition: decreased (Calcofluor White)
Species: Saccharomyces cerevisiae S288C
Database: Saccharomyces Genome Database phenotype annotations
Parent terms: is a chitin deposition: decreased

Genes whose perturbation gives this phenotype (1):
- MID2 (Mid2p): null, classical genetics, 40% reduction in stress-induced, cell wall chitin content relative to wt cells when challenged with  PMID:10348843
